Organism: Homo sapiens
Source: Enrichr library PFOCR Pathways 2023
Set type: genes read from a pathway figure of a published paper
Resource: https://pfocr.wikipathways.org/

Genes (13):
ATM, ATR, BAX, BID, DNASE1, FAS, HIF1A, HIPK2, HK2, MAK, MTOR, PTEN, TNF

Gene list: PMC6910185 F4
Study: PMC6910185
